microRNA set: MIR4245
Organism: Arabidopsis thaliana
Source: miEAA, miRBase Family precursor

microRNAs (1):
ath-MIR4245
